Organism: Arabidopsis thaliana
Source: Gene Ontology annotations
Aspect: biological process
Evidence codes: IDA direct assay

Genes annotated directly (1):
- BIN2 (Protein kinase superfamily protein): acts upstream of or within, IDA PMID:17873094

GO term: positive regulation of protein export from nucleus
Any process that activates or increases the frequency, rate or extent of directed movement of proteins from the nucleus into the cytoplasm.
Identifier: GO:0046827
Synonyms: positive regulation of protein export from cell nucleus; positive regulation of protein export out of nucleus; positive regulation of protein transport from nucleus to cytoplasm; positive regulation of protein-nucleus export; up regulation of protein export from nucleus; up-regulation of protein export from nucleus
Parent terms: is a positive regulation of nucleocytoplasmic transport; is a regulation of protein export from nucleus; is a positive regulation of intracellular protein transport
Regulates: positively regulates protein export from nucleus
